Organism: Rattus norvegicus
Source: Gene Ontology annotations
Aspect: molecular function
Evidence codes: IEA electronic annotation; ISO sequence orthology; ISS sequence or structural similarity

Genes annotated directly (8):
- Acvr2a: enables, ISS; ISO
- Sostdc1 (sclerostin domain containing 1): enables, IEA; ISO
- Bmpr1b: enables, ISO
- Bmpr1a: enables, ISS; IEA; ISO
- Acvr1: enables, ISO
- Hjv (hemojuvelin BMP co-receptor): contributes to, ISO
- Acvrl1: enables, ISS; ISO
- Bmpr2: enables, ISO

GO term: BMP receptor activity
Combining with a member of the bone morphogenetic protein (BMP) family, and transmitting a signal across the plasma membrane to initiate a change in cell activity.
Identifier: GO:0098821
Parent terms: is a transmembrane receptor protein serine/threonine kinase activity
